Organism: Rattus norvegicus
Source: Gene Ontology annotations
Aspect: biological process
Evidence codes: IEA electronic annotation; ISO sequence orthology

Genes annotated directly (4):
- Mx2 (MX dynamin like GTPase 2): involved in, ISO
- Nup214 (nucleoporin 214): involved in, IEA; ISO
- Rbm4 (RNA binding motif protein 4): involved in, IEA; ISO
- Tmem53 (transmembrane protein 53): involved in, ISO

Genes annotated directly: acts upstream of or within, ISO (5):
- Ier3 (immediate early response 3)
- Cdkn2a (cyclin-dependent kinase inhibitor 2A)
- Ppp1r12a (protein phosphatase 1, regulatory subunit 12A)
- Inpp4b (inositol polyphosphate-4-phosphatase type II B)
- Ppp1cc (protein phosphatase 1 catalytic subunit gamma)

Further genes annotated to more specific terms (136):
- Tnfrsf1a (TNF receptor superfamily member 1A)
- Tpr (translocated promoter region, nuclear basket protein)
- Jak2 (Janus kinase 2)
- Il6 (interleukin 6)
- Ptpn5 (protein tyrosine phosphatase, non-receptor type 5)
- Cabp1 (calcium binding protein 1)
- Apod (apolipoprotein D)
- Efcab7 (EF-hand calcium binding domain 7)
- Angpt1 (angiopoietin 1)
- Prpf4b (pre-mRNA processing factor 4B)
- Mdm2 (MDM2 proto-oncogene)
- Epm2a (EPM2A glucan phosphatase, laforin)
- Rbm22 (RNA binding motif protein 22)
- Cdk1 (cyclin-dependent kinase 1)
- Ptpn22 (protein tyrosine phosphatase, non-receptor type 22)
- Akt1 (AKT serine/threonine kinase 1)
- Lep (leptin)
- Ep300 (EP300 lysine acetyltransferase)
- Hcls1 (hematopoietic cell specific Lyn substrate 1)
- Ctdspl2 (CTD small phosphatase like 2)
- Dhx9 (DExH-box helicase 9)
- Nsun2 (NOP2/Sun RNA methyltransferase 2)
- Anp32b (acidic nuclear phosphoprotein 32 family member B)
- Nup153 (nucleoporin 153)
- Khdrbs1 (KH RNA binding domain containing, signal transduction associated 1)
- Mavs (mitochondrial antiviral signaling protein)
- Cdk5 (cyclin-dependent kinase 5)
- Pkia (cAMP-dependent protein kinase inhibitor alpha)
- Ect2 (epithelial cell transforming 2)
- Zic1 (Zic family zinc finger 1)
- Mapk1 (mitogen activated protein kinase 1)
- Cd36 (CD36 molecule)
- Nup54 (nucleoporin 54)
- Rab23 (RAB23, member RAS oncogene family)
- Bmp4 (bone morphogenetic protein 4)
- Dmap1 (DNA methyltransferase 1-associated protein 1)
- Ei24 (EI24, autophagy associated transmembrane protein)
- Thoc5 (THO complex subunit 5)
- Iws1 (interacts with SUPT6H, CTD assembly factor 1)
- Zpr1 (ZPR1 zinc finger)
- Hdac3 (histone deacetylase 3)
- Pkig (cAMP-dependent protein kinase inhibitor gamma)
- LOC134486712 (platelet glycoprotein 4-like)
- Prkaca (protein kinase cAMP-activated catalytic subunit alpha)
- Wipf1 (WAS/WASL interacting protein family, member 1)
- Uhmk1 (U2AF homology motif kinase 1)
- Frat1 (FRAT regulator of WNT signaling pathway 1)
- Ppm1a (protein phosphatase, Mg2+/Mn2+ dependent, 1A)
- Agtr2 (angiotensin II receptor, type 2)
- Fam76b (family with sequence similarity 76, member B)
- Fermt1 (FERM domain containing kindlin 1)
- Riok2 (RIO kinase 2)
- Pik3r1 (phosphoinositide-3-kinase regulatory subunit 1)
- Park7 (Parkinsonism associated deglycase)
- Tek (TEK receptor tyrosine kinase)
- Ufm1 (ubiquitin-fold modifier 1)
- Gas6 (growth arrest specific 6)
- Ywhab (tyrosine 3-monooxygenase/tryptophan 5-monooxygenase activation protein, beta)
- Hyal2 (hyaluronidase 2)
- Cpsf6 (cleavage and polyadenylation specific factor 6)
- Bard1 (BRCA1 associated RING domain 1)
- Shh (sonic hedgehog signaling molecule)
- Xpo1 (exportin 1)
- Nup58 (nucleoporin 58)
- Chchd4 (coiled-coil-helix-coiled-coil-helix domain containing 4)
- Hnf4a (hepatocyte nuclear factor 4, alpha)
- Ptpn11 (protein tyrosine phosphatase, non-receptor type 11)
- Thoc2 (THO complex subunit 2)
- Ppp2ca (protein phosphatase 2 catalytic subunit alpha)
- Sp100 (SP100 nuclear body protein)
- Rbm10 (RNA binding motif protein 10)
- Gsk3b (glycogen synthase kinase 3 beta)
- Cd36l1 (CD36 molecule like 1)
- Sumo1 (small ubiquitin-like modifier 1)
- Sfn (stratifin)
- Uaca (uveal autoantigen with coiled-coil domains and ankyrin repeats)
- Ran (RAN, member RAS oncogene family)
- Rangap1 (RAN GTPase activating protein 1)
- Hsp90aa1 (heat shock protein 90 alpha family class A member 1)
- Tgfb1 (transforming growth factor, beta 1)
- Setd2 (SET domain containing 2, histone lysine methyltransferase)
- Ywhae (tyrosine 3-monooxygenase/tryptophan 5-monooxygenase activation protein, epsilon)
- Akap1 (A-kinase anchoring protein 1)
- Camk4 (calcium/calmodulin-dependent protein kinase IV)
- Trim28 (tripartite motif-containing 28)
- Pik3r2 (phosphoinositide-3-kinase regulatory subunit 2)
- Gper1 (G protein-coupled estrogen receptor 1)
- Sirt6 (sirtuin 6)
- Bag3 (BAG cochaperone 3)
- Mdfic (MyoD family inhibitor domain containing)
- Nedd4 (NEDD4 E3 ubiquitin protein ligase)
- Mllt6 (MLLT6, PHD finger containing)
- Ipo5 (importin 5)
- Nup62 (nucleoporin 62)
- Ddx39a (DExD-box helicase 39A)
- Cwh43 (cell wall biogenesis 43 C-terminal homolog)
- Emd (emerin)
- Hsp90ab1 (heat shock protein 90 alpha family class B member 1)
- Rapgef3 (Rap guanine nucleotide exchange factor 3)
- Smo (smoothened, frizzled class receptor)
- Gli3 (GLI family zinc finger 3)
- Fam170a (family with sequence similarity 170, member A)
- Prkcq (protein kinase C, theta)
- Hhex (hematopoietically expressed homeobox)
- Alkbh5 (alkB homolog 5, RNA demethylase)
- Flna (filamin A)
- Chp2 (calcineurin-like EF hand protein 2)
- Brca1 (BRCA1, DNA repair associated)
- Nfkbia (NFKB inhibitor alpha)
- Ncbp2 (nuclear cap binding protein subunit 2)
- Nf1 (neurofibromin 1)
- Xpo4 (exportin 4)
- Tgs1 (trimethylguanosine synthase 1)
- Xbp1 (X-box binding protein 1)
- Chp1 (calcineurin-like EF-hand protein 1)
- Camk1 (calcium/calmodulin-dependent protein kinase I)
- Ifi27 (interferon, alpha-inducible protein 27)
- Zc3h12a (zinc finger CCCH type containing 12A)
- Prkcd (protein kinase C, delta)
- Tardbp (TAR DNA binding protein)
- Akap8l (A-kinase anchoring protein 8 like)
- Akap5 (A-kinase anchoring protein 5)
- Jup (junction plakoglobin)
- Nrde2 (NRDE-2, necessary for RNA interference, domain containing)
- Wnk1 (WNK lysine deficient protein kinase 1)
- Txn1 (thioredoxin 1)
- Nutf2
- Nolc1 (nucleolar and coiled-body phosphoprotein 1)
- Sirt7 (sirtuin 7)
- Ptpn14 (protein tyrosine phosphatase, non-receptor type 14)
- Mapk14 (mitogen activated protein kinase 14)
- Ptgs2 (prostaglandin-endoperoxide synthase 2)
- Cdh1 (cadherin 1)
- Il4 (interleukin 4)
- Prkd1 (protein kinase D1)
- Ubr5 (ubiquitin protein ligase E3 component n-recognin 5)

GO term: regulation of nucleocytoplasmic transport
Any process that modulates the frequency, rate or extent of the directed movement of substances between the nucleus and the cytoplasm.
Identifier: GO:0046822
Parent terms: is a regulation of intracellular transport
Regulates: regulates nucleocytoplasmic transport
Child terms with annotated genes: regulation of protein import into nucleus (85); negative regulation of nucleocytoplasmic transport (36); positive regulation of nucleocytoplasmic transport (78); regulation of protein export from nucleus (41); regulation of RNA export from nucleus (17); regulation of ribosomal subunit export from nucleus (2)
